GLEMANSERIN
Homo sapiens, Probes & Drugs

Targets (15):
- HTR2B (5-hydroxytryptamine receptor 2B): antagonist; biochemical pActivity 5.5
- DRD5 (dopamine receptor D5): biochemical pActivity 5.54
- HTR6 (5-hydroxytryptamine receptor 6): biochemical pActivity 5.56
- HTR2A (5-hydroxytryptamine receptor 2A): biochemical pActivity 7.9
- SLC6A4 (solute carrier family 6 member 4): biochemical pActivity 5.59
- DRD4 (dopamine receptor D4): biochemical pActivity 5.41
- HTR2C (5-hydroxytryptamine receptor 2C): biochemical pActivity 7.9
- DRD1 (dopamine receptor D1): biochemical pActivity 6.49
- HTR1B (5-hydroxytryptamine receptor 1B): biochemical pActivity 7.15
- HRH1 (histamine receptor H1): biochemical pActivity 5.79
- ADRA2C (adrenoceptor alpha 2C): biochemical pActivity 5.93
- ADRA2A (adrenoceptor alpha 2A): biochemical pActivity 5.8
- ADRA1A (adrenoceptor alpha 1A): biochemical pActivity 5.73
- HTR1A (5-hydroxytryptamine receptor 1A): biochemical pActivity 5.47
- ADRA1B (adrenoceptor alpha 1B): biochemical pActivity 5.8
